Organism: Homo sapiens
Source: Enrichr library Rummagene signatures
Set type: gene sets mined from supplementary tables of open-access papers
Resource: https://rummagene.com/

Labelled up (296):
NUSAP1, TRIP13, TUBG1, CDCA3, CENPF, USP14, C1QBP, RFC4, CD28, PBK, TACC3, CHEK1, BUB1, MELK, AURKA, NT5C, ORC1, TMEM109, NUDCD2, ADK, PRIM1, UQCRQ, STMN1, SMC2, CTAGE6,
RPA2, ITGB2, NCAPH, PSMC1, SUPT16H, CCNB1, NDC1, NME2P1, PRDX4, DNMT1, MTHFD2, TMPO, CAMK4, KIF22, BIRC5, POLR2L, GNL3, UNG, PHF5A, ECT2, MCM10, BYSL, GZMA, NUP43, SPAG5,
NUP133, MTHFD1, ERH, CKAP5, CKS1B, NCAPG2, CDC25B, EIF2S2, RPP30, DUT, RPS27L, SHCBP1, ZAP70, TCF19, LRPPRC, HMGB3, KIF20A, IFI30, MTCH2, CDC20, USP1, TPI1, LRR1, MTX2, EIF2S1,
PPM1G, EME1, PRMT7, AMD1, CBX5, IPO7, AURKB, COX6A1, CDKN2C, CCT6A, DEPDC1, SNRPE, PSMD14, CTAGE9, BRCA1, CDC7, ARSI, RANGAP1, DHFR2, ORC6, NME2, KIF11, TIMM23, CDC25A, DBF4,
INCENP, MRPS18C, GART, SHMT2, MYBL2, PLK1, ASF1B, POLE2, CDC6, TTK, CTAGE15, CENPK, ABCF2-H2BK1, WDHD1, POLA2, IMPDH2, FIGNL1, ERCC6L, POLR2F, CD81, POLD3, EXOSC8, E2F1, ANLN, POLG,
FANCA, BCAT1, NUP155, ASNS, HSP90AA1, GMNN, SMS, HIGD1A, CENPA, CCNA2, CDC25C, TPX2, DDX21, SLBP, PTGES3L-AARSD1, EXO1, FABP5, SNRPA1, DTL, CDR2, RACGAP1, NUCLEOLIN, RAN, CCT8, ASPM,
NR4A1, SLF1, LRRC42, SDAD1, CCNF, ME2, GEMIN6, RRM1, ZWILCH, MCM5, BLM, CTAGE1, UBLCP1, UCHL3, OXCT1, DHFR, SKP2, PCNA, RAD51, CCDC86, MRPL18, CKAP2, PSAT1, ETV5, COPS5,
PPA1, SYCE2, CHCHD4, RRS1, UMPS, PLK4, MIA2, HINT1, CD2, TIMM23B, PSMD1, MBNL3, PPAT, RPA1, RFC1, RAD51AP1, USP33, FOXM1, CTPS1, H2AX, ETF1, TIMELESS, COX7A2P2, NASP, SMC6,
HSPD1, CDCA5, NT5DC2, SLC25A5, MYO5A, SETSIP, HSPA14, CAD, NEK2, CTAGE4, LMNB1, ADSL, RPS25, DEK, RPL14, FABP5P3, EHD4, CCNB2, KIF18A, COX7A2, PRC1, PFKP, HSP90AA4P, NAP1L1, COX5A,
ORC2, SET, NUP93, UTP18, LSM3, CENPH, RBBP8, HK2, RFWD3, DBI, CTAGE8, POLD2, TIPIN, LYAR, NME1-NME2, LAP3, PDSS1, EXOSC2, MAD2L1, CENPE, CD5, HMMR, NUDT5, XPO1, KRAS,
MCM3, CEP55, NUDC, UBE2S, SRM, RCC1, NME1, CKS2, ROCK2, POLA1, SLC3A2, PLCL2, HELLS, MAGOH, ATP5MC3, CDT1, KIF2C, SHMT1, RASA2, UBE2C, KPNA3, RAD54L, RRM2, DDX39A, CYCS,
FEN1, RFC3, KIF23, SDF2L1, UTP20, LIG1, SMYD5, AARSD1, CHCHD3, CCNE2, MCM4, GOT1, UCHL5, PTGES3, TUBB4B, CSE1L, TK1, TMED5, E2F8, ABCF2, NOL11

Set: PMC8987207-DataSheet 1.xls-Immgen Fig 1F-DN3A DN3B UP
Study: PMC8987207
